microRNA set: CCCAAGG
Species: Homo sapiens
Database: miEAA, miRBase Seed family mature

microRNAs (1):
hsa-miR-6814-5p
